Set: plppr2a
Species: Danio rerio
Database: FishEnrichr library GO Biological Process 2018
Set type: genes annotated to a Gene Ontology biological process

Genes (15):
fbp1a, fbp1b, g6pc3, gk5, lclat1, mocos, pfkfb4a, pfkfb4b, pgp, plppr2b, ppap2d, ppm1e, tigara, tigarb, xylb
